Gene set: Respiratory system_CT1_pulmonary ionocyte
Species: Homo sapiens
Database: Harmonizome dataset HuBMAP ASCT+B Annotations
Link: http://purl.obolibrary.org/obo/CL_0017000
Set type: cell type
Association: gene-cell type associations from curated genetic association studies
Measurement: association by various assays and literature curation

Genes (10):
BSND ELF3 ASCL3 CFTR EPCAM FXYD3 FOXI1 TSPAN1 CDH1 CLCNKB
